GO term: protein folding in endoplasmic reticulum
Species: Candida albicans SC5314
Database: Gene Ontology annotations
Description: A protein folding process that takes place in the endoplasmic reticulum (ER). Secreted, plasma membrane and organelle proteins are folded in the ER, assisted by chaperones and foldases (protein disulphide isomerases), and additional factors required for optimal folding (ATP, Ca2+ and an oxidizing environment to allow disulfide bond formation).
Identifier: GO:0034975
Synonyms: oxidative protein folding; protein folding in ER
Parent terms: is a protein folding
Aspect: biological process
Evidence codes: IBA biological aspect of ancestor

Genes annotated directly (3):
- ERO1 (ER oxidoreductin): involved in, IBA
- JEM1 (Jem1p): involved in, IBA
- CAALFM_C601460CA (uncharacterized protein): involved in, IBA
